Kinase: STK16 (serine/threonine kinase 16)
Species: Homo sapiens
Database: KEA3, HIPPIE library
Content: binding partners from HIPPIE

Interacting proteins (65):
- REL (REL proto-oncogene, NF-kB subunit)
- ROCK2 (Rho associated coiled-coil containing protein kinase 2)
- CCDC33 (coiled-coil domain containing 33)
- PLS1 (plastin 1)
- TUBB8 (tubulin beta 8 class VIII)
- POF1B (POF1B actin binding protein)
- MEOX2 (mesenchyme homeobox 2)
- MACIR (macrophage immunometabolism regulator)
- STK16 (serine/threonine kinase 16)
- MTUS2 (microtubule associated scaffold protein 2)
- ICA1 (islet cell autoantigen 1)
- CRX (cone-rod homeobox)
- ADAMTSL4 (ADAMTS like 4)
- KRTAP10-7 (keratin associated protein 10-7)
- SPRY2 (sprouty RTK signaling antagonist 2)
- CNTF (ciliary neurotrophic factor)
- KRTAP10-8 (keratin associated protein 10-8)
- MIIP (migration and invasion inhibitory protein)
- MGAT5B (alpha-1,6-mannosylglycoprotein 6-beta-N-acetylglucosaminyltransferase B)
- KRTAP26-1 (keratin associated protein 26-1)
- PLS3 (plastin 3)
- ELK1 (ETS transcription factor ELK1)
- IKBKE (inhibitor of nuclear factor kappa B kinase subunit epsilon)
- TRAF3IP2 (TRAF3 interacting protein 2)
- EFHC2 (EF-hand domain containing 2)
- HNF4A (hepatocyte nuclear factor 4 alpha)
- TNFAIP1 (TNF alpha induced protein 1)
- MKKS (MKKS centrosomal shuttling protein)
- TCF4 (transcription factor 4)
- BLTP3A (bridge-like lipid transfer protein family member 3A)
- TLE5 (TLE family member 5, transcriptional modulator)
- EBLN2 (endogenous Bornavirus like nucleoprotein 2)
- DRG1 (developmentally regulated GTP binding protein 1)
- TGIF1 (TGFB induced factor homeobox 1)
- TRIM42 (tripartite motif containing 42)
- EXT2 (exostosin glycosyltransferase 2)
- RPIA (ribose 5-phosphate isomerase A)
- SNRK (SNF related kinase)
- FLG (filaggrin)
- CALCOCO2 (calcium binding and coiled-coil domain 2)
- KRTAP13-1 (keratin associated protein 13-1)
- TCF12 (transcription factor 12)
- DCAF10 (DDB1 and CUL4 associated factor 10)
- KRTAP10-3 (keratin associated protein 10-3)
- RFX6 (regulatory factor X6)
- KRTAP10-5 (keratin associated protein 10-5)
- PCSK5 (proprotein convertase subtilisin/kexin type 5)
- TRIP6 (thyroid hormone receptor interactor 6)
- KCTD17 (potassium channel tetramerization domain containing 17)
- VHL (von Hippel-Lindau tumor suppressor)
- SKIL (SKI like proto-oncogene)
- MBP (myelin basic protein)
- IKZF3 (IKAROS family zinc finger 3)
- NIF3L1 (NGG1 interacting factor 3 like 1)
- BAG3 (BAG cochaperone 3)
- SNRPN (small nuclear ribonucleoprotein polypeptide N)
- INCA1 (inhibitor of CDK, cyclin A1 interacting protein 1)
- KCTD14 (potassium channel tetramerization domain containing 14)
- ATG4B (autophagy related 4B cysteine peptidase)
- TUBB3 (tubulin beta 3 class III)
- KRTAP10-9 (keratin associated protein 10-9)
- MELK (maternal embryonic leucine zipper kinase)
- EFEMP2 (EGF-like fibulin extracellular matrix protein 2)
- PASK (PAS domain containing serine/threonine kinase)
- NAGK (N-acetylglucosamine kinase)
